Disease: autosomal recessive nonsyndromic deafness 122
Species: Danio rerio
Database: Alliance of Genome Resources disease annotations
Description: An autosomal recessive nonsyndromic deafness characterized by postnatal onset of sensorineural hearing loss, affecting high frequencies first and progressing to deficits in all frequencies, that results in deafness by the second or third decade and has material basis in compound heterozygous mutation in the TMTC4 gene on chromosome 13q32.
Identifier: DOID:0070669
Synonyms: DEAFNESS, AUTOSOMAL RECESSIVE 122; DFNB122; HEARING LOSS, AUTOSOMAL RECESSIVE 122
Parent terms: is a autosomal recessive nonsyndromic deafness
Evidence codes: IEA electronic annotation

Associated genes (1):
- tmtc4 (transmembrane O-mannosyltransferase targeting cadherins 4): implicated via orthology, IEA based on TMTC4 (Hsa), Tmtc4 (Mmu)
